Organism: Homo sapiens
Source: miEAA, miRTarBase mature

microRNAs (1):
hsa-miR-1-3p

microRNA set: SYTL2
